Organism: Danio rerio
Source: Alliance of Genome Resources disease annotations
Evidence codes: IEA electronic annotation

Associated genes (2):
- kcnq5b (potassium voltage-gated channel subfamily Q member 5b): implicated via orthology, IEA based on KCNQ5 (Hsa)
- kcnq5a (potassium voltage-gated channel subfamily Q member 5a): implicated via orthology, IEA based on KCNQ5 (Hsa)

Disease: autosomal dominant intellectual developmental disorder 46
An autosomal dominant intellectual developmental disorder that has material basis in heterozygous mutation in the KCNQ5 gene on chromosome 6q14.
Identifier: DOID:0080237
Synonyms: autosomal dominant mental retardation 46; INTELLECTUAL DISABILITY, AUTOSOMAL DOMINANT 46; KCNQ5-RELATED CONDITION; MRD46
Parent terms: is a autosomal dominant intellectual developmental disorder
